Organism: Homo sapiens
Source: ChEA3 tissue library, upper GI
Content: genes co-expressed with the factor in samples of this tissue

Co-expressed genes (300):
RP11-686D22.7, BEND5, BBS12, NOX3, TMA7, HSD17B14, OR8B1P, RP11-446P9.1, SMIM45, NOP56P3, FFAR1, HMGB1P24, ANKRD31, FARS2, RP11-40B20.1, RP11-255B23.1, PARP4P2, RPL12P1, PCDHB19P, CWC25, L3MBTL3, PLIN1, RP11-15E18.5, NSA2, RP11-566K19.8,
AL360294.1, DCAF7, PSMA7, EEF1GP2, AC019097.7, RP11-264F23.1, CACNA2D2, EFCAB13, RPS15AP10, RP11-57C13.5, DACH2, HSD17B7, TMEM151B, KYAT1, ADAMTSL1, MN1, LEO1, AC140076.1, AC007906.1, NSG2, CTD-3214H19.4, DDX41, EGR2, LATS1, FAM161B,
HNRNPA3P9, RP11-314A20.1, S100A13, RPS23, RP11-318A15.7, ZNF554, AC009133.22, ZBTB34, GS1-111G14.1, MS4A15, FAM171A1, RPL12P2, RPL15, NAF1, SETP12, CTD-2312P21.1, ZNF322, DCAF5, IER5L, C5orf22, SLC10A7, GBA1LP, CAMK2G, NANOGNBP3, HSPBP1,
SLC6A9, RPL3P3, NELL1, SPAG8, DNM1L, TEX264, MED22, MYOZ3, AC068533.7, MTND6P4, WDR54, FXN, SCAND1, CCDC38, MMP23B, MMP21, APH1B, FAM24B, RFNG, SGCE, GPAA1P2, RP3-340B19.2, TMEM201, VAMP1, SUPT7L,
SLC35G5, CD70, ANTXR1, LRRC4B, LMAN2L, NHS, PGM5P2, AP1AR, THSD7A, WDR88, ATP5MF, MRPS18C, ZNF2, GOLGA8T, PYHIN1, VPS36, SHOC1, ST8SIA6, LPAR1, BBS9, PSMG1, PIH1D1, RP11-3K24.1, RP11-449H3.1, AC060834.2,
METTL23, THAP7, FNDC1, ZMYM5, MAPK12, LPAR6, LARS2, PCDHB8, APELA, TNNI1, RPL41, PCSK4, SPON2, STK11IP, VWA2, RP11-844P9.2, HMGB1P5, CECR7, RIMS2, UPRT, HMGCLL1, CPLX4, PLAG1, NECAP2, AP4B1,
PRORP, PDCD2, FAR2P2, RP11-344P13.3, CDK17, RP11-161H23.8, RP11-589M4.4, SEM1, AC016894.1, SLC52A1, RP5-828K20.1, MACROH2A2, RPL13AP3, ZNF235, CFAP44, RPL21P44, PC, FOLH1B, PCDH18, STAMBPL1, RPL31, RTL5, NISCH, PPP2R5E, SLC5A2,
SNAI2, RP11-366M4.2, NCBP1, CEP164P1, BOD1, CTD-2207L17.1, RPSAP73, CYP39A1, TGDS, ARFRP1, RP11-91I11.1, PSMA5, OLFM3, DNMT1, CTB-134H23.2, TOMM22P5, RP4-800M22.1, CSRP2, FZD2, RPS15AP1, FBXW9, GPR137, RPL7P44, ST8SIA4, DEDD,
MANF, H3-3A, GGH, GAS2, BRK1, MFSD6L, FUS, CPXM1, SCN11A, DPYSL4, RP4-595K12.2, ZBTB39, NPR3, AC010468.1, EXTL2, ACSBG2, RPS7P11, SMARCE1P2, CNTFR, CCNB3, BUD13, GUSBP3, CFHR1, RHOG, RP11-385D13.1,
MED6, NCKAP5, CFAP221, WFIKKN1, RP11-73B8.1, GPS2, CHIAP2, EEA1, SEPTIN12, YIPF2, SLC19A1, COL21A1, ALG8, TMEM116, CREBZF, B3GLCT, DACT3, C1orf87, RPA1, RAB42, TRPC1, DECR1, TAFAZZIN, SYT15, UBBP4,
PHB1P4, ZFX, CH17-53B9.2, STAU2, BET1, EEF1E1-BLOC1S5, ASPG, WHRN, SFXN1, KCNK3, IARS2P1, RP11-347C12.1, CIMIP1, ROBO1, CTB-47B8.1, LY75, ZFP36L1, TBK1, PTK2, BARX1, RGL1, SREK1, PRSS50, JMJD6, AC104534.3,
BDH2, RPL27AP, CEACAM8, PLCXD1, ST13P5, NUTF2P6, PARP16, DYNLT1, PLD6, CFDP1, TCEAL3, HUS1B, KLHL12, PCDHB12, XKR8, LTBP4, EXOC3L4, NTF3, RPL12P16, RP11-124L9.1, SPRYD3, B3GALNT1, HS2ST1, C1QTNF7, PAF1

Transcription factor: TBP (TATA-box binding protein)
